Organism: Homo sapiens
Source: Gene Ontology annotations
Aspect: molecular function
Evidence codes: IBA biological aspect of ancestor; IDA direct assay; IEA electronic annotation

Genes annotated directly (3):
- EXO1: enables, IDA PMID:10608837
- EXO5: enables, IDA PMID:23095756; IEA; IBA
- MGME1: enables, IDA PMID:23313956; IBA

GO term: single-stranded DNA 5'-3' DNA exonuclease activity
Catalysis of the sequential cleavage of nucleotides (such as mononucleotides or dinucleotides) from a free 5' terminus of a single-stranded DNA molecule.
Identifier: GO:0045145
Parent terms: is a single-stranded DNA exodeoxyribonuclease activity; is a 5'-3' DNA exonuclease activity
